Set: MP_EPIDIDYMIS_INFLAMMATION
Species: Mus musculus
Database: MSigDB 2026.2.Mm, Mammalian Phenotype Ontology
Description: local accumulation of fluid, plasma proteins, and leukocytes in the elongated structure connected to the posterior surface of the testis that transports, stores, and matures spermatozoa between testis and vas deferens
Exact source: MP:0003596

Members (7):
Lhcgr, Spag11a, Gt(ROSA)26Sor, Upk1a, Relb, Ido1, Sytl1
